# IPRIFLAVONE

Organism: Homo sapiens
Source: Probes & Drugs

Targets (21):
- POLB (DNA polymerase beta): biochemical pActivity 4.6
- SENP7 (SUMO specific peptidase 7): biochemical pActivity 5.27
- KMT2A (lysine methyltransferase 2A): biochemical pActivity 4.5
- HTT (huntingtin): biochemical pActivity 5.8
- RORC (RAR related orphan receptor C): biochemical pActivity 4.45
- PTGS1 (prostaglandin-endoperoxide synthase 1): cellular pActivity 5.53
- HIF1A (hypoxia inducible factor 1 subunit alpha): biochemical pActivity 5.2
- STAT1 (signal transducer and activator of transcription 1): cellular pActivity 6.38
- HDAC6 (histone deacetylase 6): biochemical pActivity 6.04
- RAB9A (RAB9A, member RAS oncogene family): biochemical pActivity 6.2
- NPC1 (NPC intracellular cholesterol transporter 1): biochemical pActivity 6.2
- ALDH1A1 (aldehyde dehydrogenase 1 family member A1): biochemical pActivity 5.05
- MEN1 (menin 1): biochemical pActivity 4.5
- MAPK1 (mitogen-activated protein kinase 1): biochemical pActivity 4.75
- GAA (alpha glucosidase): biochemical pActivity 5.85
- SLC6A2 (solute carrier family 6 member 2): biochemical pActivity 5.15; cellular pActivity 5.6
- SMN1 (survival of motor neuron 1, telomeric): biochemical pActivity 5.5
- MAPT (microtubule associated protein tau): biochemical pActivity 4.53
- SENP8 (SUMO peptidase family member, NEDD8 specific): biochemical pActivity 4.02
- CASP3 (caspase 3): biochemical pActivity 4.71
- SENP6 (SUMO specific peptidase 6): biochemical pActivity 4.24
